premature meiosis
Schizosaccharomyces pombe, PomBase single-locus phenotype annotations

A cellular process phenotype in which one or both meiotic nuclear division(s) begins earlier than normal.

Identifier: FYPO:0000479
Synonyms: advanced meiosis; premature meiotic nuclear division
Parent terms: is a abnormal meiosis

Genes whose perturbation gives this phenotype (4):
- fkh2 (DNA-binding forkhead transcription factor Fkh2): fkh2-S481D (amino_acid_mutation, Not assayed or wild type, transcript expression level) PMID:26804917
- pat1 (serine/threonine protein kinase Ran1/Pat1): pat1-NLS (fusion_or_chimera, Not assayed or wild type, microscopy) PMID:41298081
- puc1 (G1 cyclin Puc1): puc1delta (deletion, microscopy) PMID:8006074
- rec12 (DNA topoisomerase type II (DSB-forming) Rec12/Spo11): rec12delta (deletion, microscopy) PMID:12665553
